microRNA set: mRNA CDS binding (GO:1990715)
Species: Homo sapiens
Database: miEAA, GO Annotations indirect mature

microRNAs (101):
hsa-miR-3196, hsa-miR-3960, hsa-miR-423-5p, hsa-miR-4433a-3p, hsa-miR-3934-5p, hsa-miR-5001-5p, hsa-miR-6857-3p, hsa-miR-93-5p, hsa-miR-3151-5p, hsa-miR-3184-5p, hsa-miR-3168, hsa-miR-5196-5p, hsa-miR-520d-3p, hsa-miR-4728-5p, hsa-miR-373-3p, hsa-miR-5011-5p, hsa-miR-4747-5p, hsa-miR-4489, hsa-miR-302a-3p, hsa-miR-466, hsa-miR-762, hsa-miR-520c-3p, hsa-miR-106b-5p, hsa-miR-3180-3p, hsa-miR-6785-5p,
hsa-miR-302b-3p, hsa-miR-548t-5p, hsa-miR-4533, hsa-miR-190a-3p, hsa-miR-6784-5p, hsa-miR-526b-3p, hsa-miR-4789-3p, hsa-miR-17-3p, hsa-miR-3180, hsa-miR-4659b-3p, hsa-miR-6851-3p, hsa-miR-1295b-3p, hsa-miR-6780b-5p, hsa-miR-124-3p, hsa-miR-186-5p, hsa-miR-520f-3p, hsa-miR-520a-3p, hsa-miR-1296-3p, hsa-miR-149-3p, hsa-miR-6825-5p, hsa-miR-6816-5p, hsa-miR-17-5p, hsa-miR-663a, hsa-miR-1264, hsa-miR-636,
hsa-miR-4745-5p, hsa-miR-4726-3p, hsa-miR-6887-5p, hsa-miR-4725-3p, hsa-miR-20b-5p, hsa-miR-4271, hsa-miR-302e, hsa-miR-6777-5p, hsa-miR-4740-5p, hsa-miR-106a-5p, hsa-miR-4778-3p, hsa-miR-1277-5p, hsa-miR-20a-5p, hsa-miR-302c-3p, hsa-miR-760, hsa-let-7a-5p, hsa-miR-4283, hsa-miR-6889-5p, hsa-miR-520e-3p, hsa-miR-6883-5p, hsa-miR-520b-3p, hsa-miR-1245b-5p, hsa-miR-8072, hsa-miR-4492, hsa-miR-128-3p,
hsa-miR-6787-5p, hsa-miR-664a-3p, hsa-miR-4481, hsa-miR-148a-5p, hsa-miR-4498, hsa-miR-548az-5p, hsa-miR-302d-3p, hsa-miR-5007-3p, hsa-miR-185-3p, hsa-miR-6074, hsa-miR-328-3p, hsa-miR-4643, hsa-miR-3142, hsa-miR-4433b-3p, hsa-miR-519d-3p, hsa-miR-4768-3p, hsa-miR-625-5p, hsa-miR-4659a-3p, hsa-miR-372-3p, hsa-miR-3184-3p, hsa-miR-6795-5p, hsa-miR-1291, hsa-miR-3169, hsa-miR-4467, hsa-miR-1908-5p,
hsa-miR-6775-3p
